Relations of Homo sapiens EIF3L in curated interaction databases, through Pathway Commons

EIF3L interacts with ACE2 (BioGRID) [PMID 36057605]; AGO3 (IntAct/BioGRID) [PMID 19167051]; AHSA1 (BioGRID) [PMID 26693507]; AKTIP (BioGRID) [PMID 27512140]; ANGEL1 (BioGRID) [PMID 24981860]; ARHGAP24 (BioGRID) [PMID 36168627]; ARIH1 (BioGRID) [PMID 35831314]; ATG13 (BioGRID) [PMID 35271311]; ATG16L1 (BioGRID) [PMID 30196744, 37689310]; BAP1 (BioGRID) [PMID 35446349]; BIRC3 (BioGRID) [PMID 30948266]; BMI1 (IntAct/BioGRID) [PMID 34316702]; BMX (IntAct/BioGRID) [PMID 32707033]; BRCA1 (BioGRID) [PMID 26831064]; BRD4 (BioGRID) [PMID 32416067]; C1orf131 (BioGRID) [PMID 26472760]; CALR (BioGRID) [PMID 35831314]; CAPRIN1 (BioGRID) [PMID 35271311]; CAPZB (BioGRID) [PMID 35271311]; CCNF (BioGRID) [PMID 33729478, 36114006]; CCNO (HPRD) [PMID 15231747]; CD74 (IntAct/BioGRID) [PMID 30833792]; CD81 (BioGRID) [PMID 23463506]; CDK11A (BioGRID) [PMID 36736316]; CDK11B (BioGRID) [PMID 36736316].
EIF3L interacts with CEP170P1 (IntAct/BioGRID) [PMID 26496610]; CFTR (IntAct/BioGRID) [PMID 26618866, 36012204]; CHD3 (BioGRID) [PMID 28977666]; CHD4 (BioGRID) [PMID 28977666]; CIT (BioGRID) [PMID 31586073]; CMTR1 (BioGRID) [PMID 30320910]; COQ8A (IntAct/BioGRID) [PMID 32707033]; CSNK1G2 (IntAct/BioGRID) [PMID 32707033]; CSNK2A1 (BioGRID) [PMID 35271311, 36736316]; CSNK2A2 (IntAct/BioGRID) [PMID 32707033, 35271311, 36736316]; CSNK2A3 (BioGRID) [PMID 36736316]; CTCF (BioGRID) [PMID 35271311]; CUL1 (IntAct/BioGRID) [PMID 21145461]; CUL4A (BioGRID) [PMID 32235678]; CYLD (BioGRID) [PMID 27591049]; DCLK1 (IntAct/BioGRID) [PMID 32707033]; DCTN1 (BioGRID) [PMID 35831314]; DDX3X (BioGRID) [PMID 22863883, 35831314]; DDX6 (BioGRID) [PMID 35271311]; DDX60 (IntAct/BioGRID) [PMID 30833792]; DISC1 (IntAct) [PMID 31413325]; DNAJC2 (BioGRID) [PMID 35271311]; DNM2 (IntAct/HPRD) [PMID 16169070]; DRG1 (BioGRID) [PMID 35271311]; DYRK3 (IntAct/BioGRID) [PMID 32707033].
EIF3L interacts with EFTUD2 (BioGRID) [PMID 28515276]; EIF1B (IntAct/BioGRID) [PMID 17353931]; EIF2B5 (BioGRID) [PMID 26344197]; EIF2S3 (BioGRID) [PMID 35271311]; EIF3A (IntAct/DIP/BioGRID) [PMID 11590142, 17353931, 18599441, 22863883, 22939629, 23623729 and 5 more]; EIF3B (IntAct/DIP/BioGRID) [PMID 18599441, 22939629, 24981860, 26344197, 28514442, 33961781 and 2 more]; EIF3C (IntAct/DIP/BioGRID) [PMID 18599441, 22863883, 22939629, 23623729, 24981860, 26344197 and 3 more]; EIF3CL (IntAct/BioGRID) [PMID 26344197, 28514442, 33961781]; EIF3D (IntAct/DIP/BioGRID/HPRD) [PMID 11590142, 18599441, 22190034, 22863883, 22939629, 23623729 and 6 more]; EIF3E (IntAct/DIP/BioGRID/HPRD) [PMID 11590142, 17403899, 18599441, 19748344, 22863883, 22939629 and 7 more]; EIF3F (IntAct/DIP/BioGRID) [PMID 18599441, 19615732, 22939629, 23623729, 26186194, 26344197 and 4 more]; EIF3G (IntAct/DIP/BioGRID) [PMID 18599441, 22939629, 24981860, 26186194, 26344197, 28514442 and 3 more]; EIF3H (IntAct/DIP/BioGRID) [PMID 18599441, 19615732, 22863883, 22939629, 23623729, 24981860 and 6 more]; EIF3I (IntAct/DIP/BioGRID) [PMID 18599441, 22939629, 24981860, 26186194, 28514442, 33961781 and 2 more]; EIF3J (IntAct/DIP/BioGRID) [PMID 18599441, 23623729, 35831314]; EIF3K (IntAct/DIP/BioGRID/HPRD) [PMID 16189514, 18599441, 19748344, 21516116, 22863883, 22939629 and 9 more]; EIF3M (IntAct/DIP/BioGRID) [PMID 17403899, 18599441, 22939629, 23623729, 24981860, 26186194 and 5 more]; EIF4A2 (IntAct/BioGRID) [PMID 17353931, 24981860, 29395067]; EIF4B (BioGRID) [PMID 29228324]; EIF4E (IntAct/BioGRID) [PMID 24981860]; EIF4EBP1 (BioGRID) [PMID 24981860]; EIF4EBP2 (BioGRID) [PMID 24981860]; EIF4ENIF1 (BioGRID) [PMID 24981860]; EIF4G1 (BioGRID) [PMID 24248602, 24981860]; EIF4G3 (BioGRID) [PMID 24981860].
EIF3L interacts with EIF5 (BioGRID) [PMID 35271311, 35831314]; EMC4 (BioGRID) [PMID 27342126]; EMC9 (BioGRID) [PMID 35271311]; ENY2 (BioGRID) [PMID 35271311]; EP300 (BioGRID) [PMID 33742100]; ERCC6 (BioGRID) [PMID 31722399]; ERCC8 (BioGRID) [PMID 34581821]; ESR1 (IntAct/BioGRID) [PMID 31527615]; ESR2 (BioGRID) [PMID 29509190]; EZH2 (BioGRID) [PMID 36517590]; FBXO43 (BioGRID) [PMID 34645483]; FN1 (BioGRID) [PMID 19738201]; FZR1 (BioGRID) [PMID 33306668]; G3BP1 (BioGRID) [PMID 26777405, 35271311]; G3BP2 (BioGRID) [PMID 35271311]; GAN (BioGRID) [PMID 26460568]; GH1 (IntAct) [PMID 17353931]; GNB2 (IntAct/BioGRID) [PMID 28514442]; GSPT1 (BioGRID) [PMID 35271311]; H2AX (BioGRID) [PMID 16522924, 35831314]; H4C1 (BioGRID) [PMID 35831314]; H4C11 (BioGRID) [PMID 35831314]; H4C12 (BioGRID) [PMID 35831314]; H4C13 (BioGRID) [PMID 35831314]; H4C14 (BioGRID) [PMID 35831314].
EIF3L interacts with H4C15 (BioGRID) [PMID 35831314]; H4C16 (BioGRID) [PMID 35831314]; H4C2 (BioGRID) [PMID 35831314]; H4C3 (BioGRID) [PMID 35831314]; H4C4 (BioGRID) [PMID 35831314]; H4C5 (BioGRID) [PMID 35831314]; H4C6 (BioGRID) [PMID 35831314]; H4C8 (BioGRID) [PMID 35831314]; H4C9 (BioGRID) [PMID 35831314]; HAPSTR1 (BioGRID) [PMID 35776542]; HDAC2 (BioGRID) [PMID 30737378]; HDAC5 (BioGRID) [PMID 21081666]; HDAC6 (BioGRID) [PMID 35676659]; HERC2 (IntAct/BioGRID) [PMID 25476789, 29426014, 30279242, 33961781]; HEXIM1 (BioGRID) [PMID 29845934]; HLA-C (IntAct) [PMID 17353931]; HNRNPR (BioGRID) [PMID 35831314]; HRAS (BioGRID) [PMID 30655611]; HSP90AA1 (BioGRID) [PMID 35831314]; HSPA5 (BioGRID) [PMID 35831314]; HTRA4 (IntAct/BioGRID) [PMID 31470122]; ICAM1 (BioGRID) [PMID 23463506]; IFI16 (IntAct/BioGRID) [PMID 25665578]; IGSF8 (BioGRID) [PMID 23463506]; ITGA4 (BioGRID) [PMID 22623428].
EIF3L interacts with JUN (IntAct) [PMID 25609649]; KCMF1 (BioGRID) [PMID 22863883]; KIF14 (BioGRID) [PMID 31586073]; KIF23 (BioGRID) [PMID 31586073]; KIFBP (BioGRID) [PMID 35831314]; KLF11 (IntAct) [PMID 32814053]; KLF16 (IntAct/BioGRID) [PMID 35140242]; KLF8 (IntAct/BioGRID) [PMID 35140242]; L1TD1 (IntAct) [PMID 25702638]; LARP1 (BioGRID) [PMID 22863883]; LARP7 (BioGRID) [PMID 29845934]; LGALS9 (BioGRID) [PMID 31995728]; LMBR1L (BioGRID) [PMID 31073040]; LRRK2 (IntAct) [PMID 24725412, 31046837]; MAK (IntAct/BioGRID) [PMID 32707033]; MAPT (IntAct) [PMID 26269332, 35063084]; MARK3 (IntAct/BioGRID) [PMID 32707033]; MCM2 (BioGRID) [PMID 25963833]; MECOM (BioGRID) [PMID 30462309]; METAP2 (BioGRID) [PMID 35271311]; METTL14 (BioGRID) [PMID 36597993]; MYC (BioGRID) [PMID 29467282]; NAP1L4 (BioGRID) [PMID 35831314]; NCAPH (BioGRID) [PMID 35271311]; NCL (BioGRID) [PMID 22939629, 26344197].
EIF3L interacts with NFX1 (BioGRID) [PMID 31059266]; NPM1 (IntAct/BioGRID) [PMID 26496610, 35831314]; NR2C2 (BioGRID) [PMID 30463901]; NTRK1 (BioGRID) [PMID 25921289]; NUAK1 (IntAct/BioGRID) [PMID 32707033]; NUMA1 (BioGRID) [PMID 26344197]; ODF2 (IntAct) [PMID 35709258]; PABPC1 (BioGRID) [PMID 35831314]; PDZD8 (BioGRID) [PMID 35271311]; PHACTR3 (IntAct/BioGRID) [PMID 28330616]; PINK1 (BioGRID) [PMID 31300519]; PLEKHA4 (BioGRID) [PMID 31091453]; POLR1B (HPRD) [PMID 11592397]; PPP1R15A (IntAct) [PMID 29109149]; PPP1R18 (IntAct/BioGRID) [PMID 32296183]; PRDM16 (BioGRID) [PMID 30462309]; PRKCZ (BioGRID) [PMID 29491746]; PRKN (BioGRID) [PMID 35256949, 35509820]; PRMT1 (BioGRID) [PMID 34728620]; PRRC2B (IntAct/BioGRID) [PMID 28514442, 33961781]; PSMD12 (IntAct/BioGRID) [PMID 28514442]; PSMD14 (BioGRID) [PMID 30745168]; PSPC1 (BioGRID) [PMID 35271311]; PTP4A1 (BioGRID) [PMID 27432908]; RAB5A (IntAct/BioGRID) [PMID 31980649].
EIF3L interacts with RAB5B (IntAct/BioGRID) [PMID 26496610]; RACK1 (BioGRID) [PMID 35271311]; RAF1 (IntAct) [PMID 37045861]; RARA (BioGRID) [PMID 26496610, 35831314]; RBM39 (BioGRID) [PMID 28302793]; RBM42 (BioGRID) [PMID 35271311]; RBM8A (BioGRID) [PMID 35271311]; RECQL4 (BioGRID) [PMID 29229926]; RGS2 (IntAct/BioGRID) [PMID 21900206]; RIOK1 (BioGRID) [PMID 21081503]; RIOK2 (IntAct/BioGRID) [PMID 23455922]; RNF123 (BioGRID) [PMID 29676528]; RNF2 (BioGRID) [PMID 24457600]; RNF4 (BioGRID) [PMID 29180619]; RNF8 (BioGRID) [PMID 35831895]; RPL10 (IntAct/BioGRID) [PMID 26496610]; RPL5 (BioGRID) [PMID 35271311]; RPS13 (BioGRID) [PMID 22863883]; RPS16 (BioGRID) [PMID 22863883, 35271311]; RPS18 (BioGRID) [PMID 22863883]; RPS20 (BioGRID) [PMID 22863883, 34079125]; RPS25 (BioGRID) [PMID 22863883]; RPS28 (BioGRID) [PMID 22863883]; RPS4X (BioGRID) [PMID 22863883]; RPS5 (BioGRID) [PMID 22863883].
EIF3L interacts with RPS6KB2 (IntAct/BioGRID) [PMID 32707033]; RPS8 (BioGRID) [PMID 22863883]; RPS9 (BioGRID) [PMID 22863883]; RRN3 (BIND/BioGRID/HPRD) [PMID 12393749]; RUFY1 (BioGRID) [PMID 36282215]; SART3 (BioGRID) [PMID 35831314]; SCYL1 (IntAct/BioGRID) [PMID 32707033]; SEC61B (BioGRID) [PMID 35271311]; SIRT7 (BioGRID) [PMID 22586326]; SLFN11 (BioGRID) [PMID 33863777]; SMAD2 (BIND/IntAct/BioGRID/HPRD) [PMID 15231748]; SNAI1 (BioGRID) [PMID 29331416]; SNRNP70 (BioGRID) [PMID 35831314]; SNW1 (IntAct) [PMID 20467437]; SOX2 (BioGRID) [PMID 34732716]; SPG11 (IntAct); SRP19 (BioGRID) [PMID 35271311]; SRP68 (BioGRID) [PMID 35271311]; SRP72 (BioGRID) [PMID 35271311]; SRP9 (BioGRID) [PMID 35271311]; SSB (BioGRID) [PMID 35831314]; SSRP1 (BioGRID) [PMID 35831314]; STAU1 (BioGRID) [PMID 30948266]; STIP1 (BioGRID) [PMID 33239621]; SUPT16H (BioGRID) [PMID 35831314].
EIF3L interacts with TADA2A (BioGRID) [PMID 20508642]; TAGLN (IntAct) [PMID 32774160]; TIPARP (BioGRID) [PMID 35439318]; TMBIM4 (IntAct) [PMID 17353931]; TMPO (BioGRID) [PMID 28902428]; TNK2 (IntAct/BioGRID) [PMID 32707033]; TOLLIP (BioGRID) [PMID 33545068]; TP53 (BioGRID) [PMID 29653964]; TPT1 (IntAct) [PMID 27607350]; TRIM28 (BioGRID) [PMID 29955894]; TRIM67 (BioGRID) [PMID 36215168]; TSG101 (IntAct) [PMID 19549727]; TTC21B (IntAct/BioGRID) [PMID 27173435]; TXNL1 (BioGRID) [PMID 35831314]; UBE2M (BioGRID) [PMID 28581483]; UBQLN1 (BioGRID) [PMID 33277362]; UPF3B (BioGRID) [PMID 35831314]; USP10 (BioGRID) [PMID 32382008]; USP11 (BioGRID) [PMID 36490346]; USP2 (BioGRID) [PMID 33074477]; VANGL1 (BioGRID) [PMID 33961781]; VCAM1 (IntAct/BioGRID) [PMID 19738201, 22623428]; VCP (BioGRID) [PMID 35562734]; VIRMA (BioGRID) [PMID 29507755]; VPS33B (BioGRID) [PMID 29778605].
EIF3L interacts with WDR5 (BioGRID) [PMID 33022573]; WWP2 (BioGRID) [PMID 31048545]; XPO1 (BioGRID) [PMID 26673895]; XRN2 (BIND/IntAct/BioGRID) [PMID 15231747]; YAP1 (BioGRID) [PMID 25796446]; ZBTB18 (IntAct) [PMID 35800763]; ZNF598 (BioGRID) [PMID 28685749]; ZNF746 (IntAct/BioGRID) [PMID 25315684, 28514442, 33961781]; ZNRD2 (IntAct) [PMID 17353931]; ZRANB1 (BioGRID) [PMID 35944360].
EIF3L is in a complex with CALM1 (CORUM) [PMID 16522924]; CALM2 (CORUM) [PMID 16522924]; CALM3 (CORUM) [PMID 16522924]; CALR (CORUM) [PMID 16522924]; EIF3A (IntAct/CORUM) [PMID 14519125, 14681455, 16920360, 17322308]; EIF3B (IntAct/CORUM) [PMID 14519125, 14681455, 16920360, 17322308]; EIF3C (IntAct/CORUM) [PMID 14519125, 14681455, 16920360, 17322308]; EIF3D (IntAct/CORUM) [PMID 14519125, 14681455, 16920360, 17322308]; EIF3E (IntAct/CORUM) [PMID 14519125, 14681455, 16920360, 17322308]; EIF3F (IntAct/CORUM) [PMID 14519125, 14681455, 16920360, 17322308]; EIF3G (IntAct/CORUM) [PMID 14519125, 14681455, 16920360, 17322308]; EIF3H (IntAct/CORUM) [PMID 14519125, 14681455, 16920360, 17322308]; EIF3I (IntAct/CORUM) [PMID 14519125, 14681455, 16920360, 17322308]; EIF3J (IntAct/CORUM) [PMID 14519125, 14681455, 16920360, 17322308]; EIF3K (IntAct/CORUM) [PMID 14519125, 14681455, 16920360, 17322308]; EIF3M (IntAct/CORUM) [PMID 14681455, 16920360, 17322308]; H2AX (CORUM) [PMID 16522924]; H2BC26 (CORUM) [PMID 16522924]; H4C1 (CORUM) [PMID 16522924]; H4C11 (CORUM) [PMID 16522924]; H4C12 (CORUM) [PMID 16522924]; H4C13 (CORUM) [PMID 16522924]; H4C14 (CORUM) [PMID 16522924]; H4C15 (CORUM) [PMID 16522924]; H4C16 (CORUM) [PMID 16522924].
EIF3L is in a complex with H4C2 (CORUM) [PMID 16522924]; H4C3 (CORUM) [PMID 16522924]; H4C4 (CORUM) [PMID 16522924]; H4C5 (CORUM) [PMID 16522924]; H4C6 (CORUM) [PMID 16522924]; H4C8 (CORUM) [PMID 16522924]; H4C9 (CORUM) [PMID 16522924]; HNRNPR (CORUM) [PMID 16522924]; HSPA5 (CORUM) [PMID 16522924]; NPM1 (CORUM) [PMID 16522924]; PABPC1 (CORUM) [PMID 16522924]; SSB (CORUM) [PMID 16522924]; SSRP1 (CORUM) [PMID 16522924]; SUPT16H (CORUM) [PMID 16522924].